syndromic X-linked intellectual disability Shashi type
Homo sapiens, Rat Genome Database disease ontology annotations

A syndromic X-linked intellectual disability characterized by moderate intellectual deficit, obesity, macroorchidism and a characteristic facies that has material basis in mutation in the RBMX gene on chromosome Xq26.

Identifier: DOID:0060826
Synonyms: MRXS11; MRXSSH; orofaciodigital syndrome, Shashi type; Shashi type of X-linked syndromic intellectual developmental disorder; Shashi X-linked mental retardation syndrome; SMRXS
Parent terms: is a syndromic X-linked intellectual disability
Evidence codes: EXP inferred from experiment; IAGP association of genotype and phenotype

Genes annotated directly (2):
- RBMX (RNA binding motif protein X-linked): EXP from CTD; IAGP from ClinVar; IAGP from OMIM; 2 more
- CTCF (CCCTC-binding factor): IAGP from ClinVar PMID:25741868
